Organism: Canis lupus familiaris
Source: Gene Ontology annotations
Aspect: molecular function
Evidence codes: EXP inferred from experiment

Genes annotated directly (1):
- SLC6A12 (solute carrier family 6 member 12): enables, EXP PMID:10358010; EXP PMID:1370453

GO term: glycine betaine:sodium:chloride symporter activity
Enables the transfer of a solute or solutes from one side of a membrane to the other according to the reaction: glycine betaine(out) + Na+(out) + Cl-(out)= glycine betaine(in) + Na+(in) + Cl-(in).
Identifier: GO:0140814
Parent terms: is a amino-acid betaine transmembrane transporter activity; is a sodium:chloride symporter activity
